Dihydroorotate dehydrogenases (DHODH)
Drosophila melanogaster, FlyBase gene groups

Identifier: FBgg0002078
Parent terms: subgroup of Ch-ch oxidoreductases, quinone as acceptor (OXRCHCHQ)

Members (1):
- Dhod (Dihydroorotate dehydrogenase)
